GO term: positive regulation of chaperone-mediated protein complex assembly
Species: Canis lupus familiaris
Database: Gene Ontology annotations
Description: Any process that increases the frequency, rate, or extent of chaperone-mediated protein complex assembly. Chaperone-mediated protein complex assembly is the aggregation, arrangement and bonding together of a set of components to form a protein complex, mediated by chaperone molecules that do not form part of the finished complex.
Identifier: GO:0090035
Parent terms: is a positive regulation of protein-containing complex assembly; is a regulation of chaperone-mediated protein complex assembly
Regulates: positively regulates chaperone-mediated protein complex assembly
Aspect: biological process
Evidence codes: IEA electronic annotation

Genes annotated directly (1):
- STUB1 (STIP1 homology and U-box containing protein 1): involved in, IEA
